U2-type post-mRNA release spliceosomal complex
Canis lupus familiaris, Gene Ontology annotations

A spliceosomal complex that is formed following the release of the spliced product from the post-spliceosomal complex and contains the excised intron and the U2, U5 and U6 snRNPs.

Identifier: GO:0071008
Synonyms: major post-mRNA release spliceosomal complex; U2/U5/U6 snRNP complex; U2/U5/U6 tri-snRNP complex
Parent terms: is a U2-type spliceosomal complex; is a post-mRNA release spliceosomal complex
Aspect: cellular component
Evidence codes: IBA biological aspect of ancestor; IEA electronic annotation; ISS sequence or structural similarity

Genes annotated directly (3):
- GCFC2 (GC-rich sequence DNA-binding factor 2): part of, IEA
- TFIP11 (tuftelin interacting protein 11): part of, IBA; IEA; ISS
- DHX15 (DEAH-box helicase 15): colocalizes with, IEA
